Organism: Macaca mulatta
Source: Gene Ontology annotations
Aspect: biological process
Evidence codes: IEA electronic annotation

Genes annotated directly (1):
- ABL1 (ABL proto-oncogene 1, non-receptor tyrosine kinase): involved in, IEA

GO term: protein localization to cytoplasmic microtubule plus-end
A process in which a protein is transported to, or maintained in, a location at a cytoplasmic microtubule plus-end.
Identifier: GO:1904518
Synonyms: protein localisation in cytoplasmic microtubule plus-end; protein localisation to cytoplasmic microtubule plus-end; protein localization in cytoplasmic microtubule plus-end
Parent terms: is a protein localization to microtubule plus-end; is a protein localization to cytoplasmic microtubule
